# Neuronal interstitial dysplasia

Organism: Homo sapiens
Source: Enrichr library Rare Diseases AutoRIF ARCHS4 Predictions
Set type: genes associated with a disease
Resource: https://amp.pharm.mssm.edu/geneshot/

Genes (200):
ABCA2, AC255361.1, ADAM11, ADAM22, ADCYAP1R1, ADGRB2, ADGRG1, ADGRL1, AGAP2, AK5, APBA2, APBB1, APC2, APLP1, AQP1, ARHGEF4, ARNT2, ASPNAT, ATP1A2, ATP1A3, ATP1B2, ATP6V0E2, ATP8A1, B3GAT1, B4GAT1,
BAALC, BIN1, BRSK1, BSN, CA11, CADM3, CADM4, CALM3, CAMK2A, CAMK2B, CARNS1, CASKIN1, CEND1, CERS1, CHN1, CHST1, CIRBP, CLIP2, CLIP3, CLSTN3, CNTNAP1, CPLX1, CPLX2, CSPG5, CTNND2,
DAAM2, DCLK2, DGKZ, DIRAS1, DLG4, DLGAP1, DNAJB2, DNAJC6, DNM1, DTNA, DTX3, EPB41L1, FAIM2, FAM131B, FAM163B, FAM168A, FBXL16, FBXO41, FGF1, GABBR1, GABRD, GAS7, GDF1, GDI1, GFAP,
GIT1, GNAO1, GNL1, GPR37L1, GPRC5B, GRIK5, GRIN1, HCN2, HPCAL4, IDS, IL17D, IQSEC3, ITM2C, ITPKB, JPH3, KBTBD11, KCNA2, KCNAB2, KCNC1, KCNJ10, KCNJ9, KCNQ2, KIF1A, KIF3C, KIF5A,
KIF5C, KLC1, LGI3, LMTK3, LY6H, LYNX1, MAP1A, MAPK11, MAPK4, MAPK8IP1, MAPK8IP2, MAPK8IP3, MAPT, MBP, METRN, MGAT3, MLC1, MTSS2, MTURN, NAPB, NCDN, NDRG2, NDRG4, NRXN2, OLFM1,
PACSIN1, PALM, PAQR6, PCDHGC3, PCSK1N, PDZD4, PHYHIP, PI4KA, PLEKHB1, PMP2, PNMA8B, PPP1R16B, PPP2R2C, PRKAR1B, PRRT2, PSD, PSD2, PTGDS, PTPN5, RAB3A, RAB6B, RALGDS, RAMP1, RAPGEF4, RHOBTB2,
RIMS3, RP5-1187M17.10, RP5-882O7.1, RUNDC3A, S100B, SCAMP5, SCD5, SCN4B, SEPTIN4, SEPTIN5, SLC12A5, SLC17A7, SLC1A2, SLC22A17, SLC25A18, SLC6A1, SLC6A7, SLC8A2, SNAP25, SNAP91, SNCB, SNPH, SPARCL1, SPOCK2, SPTBN4,
STMN3, STX1B, STXBP1, SV2A, SV2B, SYN1, SYN2, SYNGR1, SYP, SYT1, SYT11, THRA, TMEM151B, TMEM59L, TMOD2, TNK2, TPPP, TSC22D4, TTYH2, TUBB4A, UNK, VAMP2, VSNL1, YWHAH, ZSCAN18
